# prostate cancer

Organism: Mus musculus
Source: Alliance of Genome Resources disease annotations
Evidence codes: IEA electronic annotation; TAS traceable author statement

A male reproductive organ cancer that is located in the prostate.

Associated genes (337):
- Acp3: implicated, TAS (Acp3<tm1Pivi>) PMID:24039861 | marker via orthology, IEA based on ACP3 (Hsa) | implicated via orthology, IEA based on ACP3 (Hsa)
- Acsl3: marker via orthology, IEA based on ACSL3 (Hsa) | implicated via orthology, IEA based on ACSL3 (Hsa)
- Adsl: marker via orthology, IEA based on ADSL (Hsa)
- Afp: marker via orthology, IEA based on AFP (Hsa)
- Agap2: implicated via orthology, IEA based on AGAP2 (Hsa)
- Ager: marker via orthology, IEA based on AGER (Hsa)
- Akr1c12: marker via orthology, IEA based on AKR1C3 (Hsa)
- Akr1c13: marker via orthology, IEA based on AKR1C3 (Hsa)
- Akr1c14: marker via orthology, IEA based on AKR1C3 (Hsa)
- Akr1c18: marker via orthology, IEA based on AKR1C3 (Hsa)
- Akr1c19: marker via orthology, IEA based on AKR1C3 (Hsa)
- Akr1c20: marker via orthology, IEA based on AKR1C3 (Hsa)
- Akr1c21: marker via orthology, IEA based on AKR1C3 (Hsa)
- Akr1c6: marker via orthology, IEA based on AKR1C3 (Hsa)
- Akr1cl: marker via orthology, IEA based on AKR1C3 (Hsa)
- Akt1: implicated via orthology, IEA based on AKT1 (Hsa)
- Akt2: implicated via orthology, IEA based on AKT2 (Hsa)
- Akt3 (Akt serine/threonine kinase 3): implicated via orthology, IEA based on AKT3 (Hsa)
- Alox12: marker via orthology, IEA based on ALOX12 (Hsa)
- Amd1: marker via orthology, IEA based on AMD1 (Hsa)
- Amd2: marker via orthology, IEA based on AMD1 (Hsa)
- Ang: implicated via orthology, IEA based on ANG (Hsa)
- Ang2: implicated via orthology, IEA based on ANG (Hsa)
- Ang3: implicated via orthology, IEA based on ANG (Hsa)
- Ang4: implicated via orthology, IEA based on ANG (Hsa)
- Ang5: implicated via orthology, IEA based on ANG (Hsa)
- Ang6: implicated via orthology, IEA based on ANG (Hsa)
- Anxa7 (annexin A7): marker via orthology, IEA based on ANXA7 (Hsa)
- Apc: implicated, TAS (Apc<tm1Tno>) PMID:17363566 | implicated via orthology, IEA based on APC (Hsa)
- Ar: implicated, TAS (Tg(Pbsn-Ar*E231G)7353Ng) PMID:15657128 | marker via orthology, IEA based on AR (Hsa) | implicated via orthology, IEA based on AR (Hsa), Ar (Rno)
- Atad2: implicated via orthology, IEA based on YTA7 (Sce)
- Atad2b: implicated via orthology, IEA based on YTA7 (Sce)
- Atf3: marker via orthology, IEA based on ATF3 (Hsa)
- Azgp1: marker via orthology, IEA based on AZGP1 (Hsa)
- Bag1: implicated via orthology, IEA based on BAG1 (Hsa)
- Bax: marker via orthology, IEA based on BAX (Hsa)
- Bcl2: marker via orthology, IEA based on BCL2 (Hsa) | implicated via orthology, IEA based on BCL2 (Hsa)
- Bglap: implicated via orthology, IEA based on BGLAP (Hsa)
- Bglap2: implicated via orthology, IEA based on BGLAP (Hsa)
- Bglap3: implicated via orthology, IEA based on BGLAP (Hsa)
- Bik: implicated via orthology, IEA based on BIK (Hsa)
- Birc5: marker via orthology, IEA based on BIRC5 (Hsa) | implicated via orthology, IEA based on BIRC5 (Hsa)
- Bmp2: implicated via orthology, IEA based on BMP2 (Hsa) | marker via orthology, IEA based on BMP2 (Hsa)
- Bmp6: marker via orthology, IEA based on BMP6 (Hsa)
- Bmp7: implicated via orthology, IEA based on BMP7 (Hsa) | marker via orthology, IEA based on BMP7 (Hsa)
- Brca1: implicated via orthology, IEA based on BRCA1 (Hsa)
- Brca2: implicated via orthology, IEA based on BRCA2 (Hsa) | marker via orthology, IEA based on Brca2 (Rno)
- Cadm1: implicated via orthology, IEA based on CADM1 (Hsa)
- Camk2n1: marker via orthology, IEA based on CAMK2N1 (Hsa)
- Casp1: marker via orthology, IEA based on CASP1 (Hsa)
- Casp3 (caspase 3): marker via orthology, IEA based on CASP3 (Hsa)
- Cav1 (caveolin 1, caveolae protein): implicated via orthology, IEA based on CAV1 (Hsa)
- Cbx1 (chromobox 1): marker via orthology, IEA based on CBX1 (Hsa)
- Cbx3: marker via orthology, IEA based on CBX3 (Hsa)
- Cbx5: marker via orthology, IEA based on CBX5 (Hsa)
- Ccna1: implicated via orthology, IEA based on CCNA1 (Hsa)
- Ccnb1: implicated via orthology, IEA based on CCNB1 (Hsa)
- Ccnd1: implicated via orthology, IEA based on Ccnd1 (Rno), CycD (Dme)
- Ccnd2: implicated via orthology, IEA based on CCND2 (Hsa), CycD (Dme); IEA based on CCND2 (Hsa)
- Ccnd3: implicated via orthology, IEA based on CycD (Dme) | marker via orthology, IEA based on CCND3 (Hsa)
- Ccne1: implicated via orthology, IEA based on CycE (Dme)
- Ccne2: implicated via orthology, IEA based on CycE (Dme)
- Cd44: implicated via orthology, IEA based on CD44 (Hsa)
- Cd55: implicated via orthology, IEA based on CD55 (Hsa)
- Cd55b: implicated via orthology, IEA based on CD55 (Hsa)
- Cd82: marker via orthology, IEA based on CD82 (Hsa)
- Cdc25a: implicated via orthology, IEA based on CDC25A (Hsa)
- Cdc25b: marker via orthology, IEA based on CDC25B (Hsa)
- Cdc25c: implicated via orthology, IEA based on CDC25C (Hsa)
- Cdh1: marker via orthology, IEA based on CDH1 (Hsa) | implicated via orthology, IEA based on CDH1 (Hsa)
- Cdh13: implicated via orthology, IEA based on CDH13 (Hsa)
- Cdk13: marker via orthology, IEA based on CDK13 (Hsa)
- Cdk2: implicated via orthology, IEA based on CDK2 (Hsa)
- Cdk4: implicated via orthology, IEA based on CDK4 (Hsa), Cdk4 (Dme)
- Cdk6: implicated via orthology, IEA based on Cdk4 (Dme)
- Cdkn1a: marker via orthology, IEA based on CDKN1A (Hsa)
- Cdkn2a: marker via orthology, IEA based on CDKN2A (Hsa) | implicated via orthology, IEA based on CDKN2A (Hsa)
- Cdkn2b: implicated via orthology, IEA based on CDKN2A (Hsa) | marker via orthology, IEA based on CDKN2A (Hsa), CDKN2B (Hsa)
- Chaf1b (chromatin assembly factor 1, subunit B): marker via orthology, IEA based on CHAF1B (Hsa)
- Chd1: implicated via orthology, IEA based on CHD1 (Hsa), CHD1 (Sce)
- Chd2: implicated via orthology, IEA based on CHD1 (Sce)
- Chek2: implicated via orthology, IEA based on CHEK2 (Hsa)
- Chga: implicated via orthology, IEA based on CHGA (Hsa)
- Chuk: implicated via orthology, IEA based on CHUK (Hsa)
- Cnpy2: implicated via orthology, IEA based on sel (Dme)
- Comt: implicated via orthology, IEA based on COMT (Hsa)
- Ctnna1: marker via orthology, IEA based on CTNNA1 (Hsa)
- Ctnnb1: marker via orthology, IEA based on CTNNB1 (Hsa) | implicated, TAS (Ctnnb1<tm1Mmt>) PMID:19117991
- Cxcl12: marker via orthology, IEA based on CXCL12 (Hsa)
- Cxcr4: implicated via orthology, IEA based on CXCR4 (Hsa)
- Cyp17a1: implicated via orthology, IEA based on CYP17A1 (Hsa)
- Cyp1a1: implicated via orthology, IEA based on CYP1A1 (Hsa)
- Cyp3a13: implicated via orthology, IEA based on CYP3A4 (Hsa)
- Cyp51: implicated via orthology, IEA based on ERG11 (Sce)
- Dab2ip: implicated via orthology, IEA based on DAB2IP (Hsa)
- Daxx: marker via orthology, IEA based on DAXX (Hsa)
- Dnmt1: marker via orthology, IEA based on DNMT1 (Hsa)
- Dusp1 (dual specificity phosphatase 1): marker via orthology, IEA based on DUSP1 (Hsa)
- E2f1: implicated via orthology, IEA based on E2f1 (Dme)
- E2f2: implicated via orthology, IEA based on E2f1 (Dme)
- E2f3 (E2F transcription factor 3): marker via orthology, IEA based on E2F3 (Hsa) | implicated via orthology, IEA based on E2f1 (Dme)
- E2f5: marker via orthology, IEA based on E2F5 (Hsa)
- E2f6: implicated via orthology, IEA based on E2f1 (Dme)
- Eaf2 (ELL associated factor 2): marker via orthology, IEA based on EAF2 (Hsa)
- Eef2: marker via orthology, IEA based on EEF2 (Hsa)
- Egfr: implicated via orthology, IEA based on EGFR (Hsa)
- Ehbp1: implicated via orthology, IEA based on EHBP1 (Hsa)
- Eif3h (eukaryotic translation initiation factor 3, subunit H): marker via orthology, IEA based on EIF3H (Hsa) | implicated via orthology, IEA based on EIF3H (Hsa)
- Elac2: implicated via orthology, IEA based on ELAC2 (Hsa), elac-2 (Cel)
- Eng: marker via orthology, IEA based on ENG (Hsa)
- Eno2: implicated via orthology, IEA based on ENO2 (Hsa)
- Ep300: marker via orthology, IEA based on EP300 (Hsa)
- Ephb1: implicated via orthology, IEA based on EPHB1 (Hsa)
- Ephb2: implicated via orthology, IEA based on EPHB2 (Hsa)
- Erbb2: implicated via orthology, IEA based on ERBB2 (Hsa)
- Erbb3: marker via orthology, IEA based on ERBB3 (Hsa)
- Erbb4: marker via orthology, IEA based on ERBB4 (Hsa)
- Ercc2: implicated via orthology, IEA based on ERCC2 (Hsa)
- Erg: implicated via orthology, IEA based on ERG (Hsa)
- Esr1: implicated via orthology, IEA based on ESR1 (Hsa) | marker via orthology, IEA based on ESR1 (Hsa)
- Esr2: implicated via orthology, IEA based on ESR2 (Hsa)
- Ezh2: marker via orthology, IEA based on EZH2 (Hsa)
- Fabp5 (fatty acid binding protein 5, epidermal): marker via orthology, IEA based on FABP5 (Hsa)
- Fas: implicated via orthology, IEA based on FAS (Hsa) | marker via orthology, IEA based on FAS (Hsa)
- Fgd1: marker via orthology, IEA based on FGD1 (Hsa)
- Fgf7: marker via orthology, IEA based on FGF7 (Hsa)
- Fgfr1: marker via orthology, IEA based on FGFR1 (Hsa)
- Fgfr2 (fibroblast growth factor receptor 2): marker via orthology, IEA based on FGFR2 (Hsa) | implicated via orthology, IEA based on FGFR2 (Hsa), Fgfr2 (Rno)
- Fgfr4: implicated via orthology, IEA based on FGFR4 (Hsa)
- Fhit: implicated via orthology, IEA based on FHIT (Hsa)
- Flt3: implicated via orthology, IEA based on FLT3 (Hsa)
- Foxo1: marker via orthology, IEA based on FOXO1 (Hsa)
- Foxo3: marker via orthology, IEA based on FOXO3 (Hsa)
- Golm1: marker via orthology, IEA based on GOLM1 (Hsa)
- Grb2: implicated via orthology, IEA based on GRB2 (Hsa)
- Grp: marker via orthology, IEA based on GRP (Hsa)
- Gstm1: implicated via orthology, IEA based on GSTM1 (Hsa)
- Gstm2: implicated via orthology, IEA based on GSTM1 (Hsa)
- Gstm3 (glutathione S-transferase, mu 3): implicated via orthology, IEA based on GSTM1 (Hsa)
- Gstm6: implicated via orthology, IEA based on GSTM1 (Hsa)
- Gstp1: implicated via orthology, IEA based on GSTP1 (Hsa)
- Gstp2: implicated via orthology, IEA based on GSTP1 (Hsa)
- Gstp3: implicated via orthology, IEA based on GSTP1 (Hsa)
- Gstt1: implicated via orthology, IEA based on GSTT1 (Hsa)
- H2-Eb1: implicated via orthology, IEA based on HLA-DRB1 (Hsa)
- H2-Eb2: implicated via orthology, IEA based on HLA-DRB1 (Hsa)
- Hdlbp: implicated via orthology, IEA based on Dp1 (Dme)
- Hif1a: implicated via orthology, IEA based on HIF1A (Hsa)
- Hnrnpk: marker via orthology, IEA based on HNRNPK (Hsa)
- Hoxb13: marker via orthology, IEA based on HOXB13 (Hsa)
- Hras: implicated via orthology, IEA based on Ras85D (Dme), let-60 (Cel)
- Htra2: marker via orthology, IEA based on HTRA2 (Hsa)
- Icam1: implicated via orthology, IEA based on ICAM1 (Hsa)
- Igf1r (insulin-like growth factor I receptor): marker via orthology, IEA based on IGF1R (Hsa)
- Igfbp3 (insulin-like growth factor binding protein 3): implicated via orthology, IEA based on IGFBP3 (Hsa)
- Ikbkb: implicated via orthology, IEA based on IKBKB (Hsa)
- Il16: implicated via orthology, IEA based on IL16 (Hsa)
- Ilk (integrin linked kinase): marker via orthology, IEA based on ILK (Hsa)
- Inha: marker via orthology, IEA based on INHA (Hsa)
- Ins1: marker via orthology, IEA based on INS (Hsa)
- Ins2: marker via orthology, IEA based on INS (Hsa)
- Jak1: implicated via orthology, IEA based on JAK1 (Hsa)
- Jup: implicated via orthology, IEA based on JUP (Hsa) | marker via orthology, IEA based on JUP (Hsa)
- Kdm3a: marker via orthology, IEA based on KDM3A (Hsa)
- Kdm4a: marker via orthology, IEA based on KDM4A (Hsa)
- Kdm4b: marker via orthology, IEA based on KDM4B (Hsa)
- Kdm4c: marker via orthology, IEA based on KDM4C (Hsa)
- Kdm5a: marker via orthology, IEA based on KDM5A (Hsa)
- Kdm5b: marker via orthology, IEA based on KDM5B (Hsa)
- Kdm6a: marker via orthology, IEA based on KDM6A (Hsa)
- Kif11 (kinesin family member 11): implicated via orthology, IEA based on CIN8 (Sce)
- Kif5a: implicated via orthology, IEA based on KIF5A (Hsa)
- Klf6: implicated via orthology, IEA based on KLF6 (Hsa)
- Klk10: implicated via orthology, IEA based on KLK10 (Hsa)
- Klk13: marker via orthology, IEA based on KLK13 (Hsa)
- Klk4: marker via orthology, IEA based on KLK4 (Hsa)
- Klk6: marker via orthology, IEA based on KLK6 (Hsa)
- Kmt2a: marker via orthology, IEA based on KMT2A (Hsa)
- Kmt2b: marker via orthology, IEA based on KMT2B (Hsa)
- Kmt2c: marker via orthology, IEA based on KMT2C (Hsa)
- Kmt2d (lysine (K)-specific methyltransferase 2D): marker via orthology, IEA based on KMT2D (Hsa)
- Kmt2e: marker via orthology, IEA based on KMT2E (Hsa)
- Kras: implicated, TAS (Kras<tm1Bbd>) PMID:19117991 | implicated via orthology, IEA based on Ras85D (Dme), let-60 (Cel)
- Lef1: marker via orthology, IEA based on LEF1 (Hsa)
- Lig4: implicated via orthology, IEA based on LIG4 (Hsa)
- Mad1l1: implicated via orthology, IEA based on MAD1L1 (Hsa)
- Magt1: implicated via orthology, IEA based on Ostγ (Dme)
- Map2k5: marker via orthology, IEA based on MAP2K5 (Hsa)
- Map3k7: implicated via orthology, IEA based on MAP3K7 (Hsa)
- Mapk7: marker via orthology, IEA based on MAPK7 (Hsa)
- Mep1a: implicated via orthology, IEA based on Semp1 (Dme)
- Mep1b: implicated via orthology, IEA based on Semp1 (Dme)
- Mir126a: marker via orthology, IEA based on MIR126 (Hsa)
- Mir152: marker via orthology, IEA based on MIR152 (Hsa)
- Mir155: marker via orthology, IEA based on MIR155 (Hsa)
- Mir20a: marker via orthology, IEA based on MIR20A (Hsa)
- Mir615 (microRNA 615): marker via orthology, IEA based on MIR615 (Hsa) | implicated via orthology, IEA based on MIR615 (Hsa)
- Mmp13: marker via orthology, IEA based on MMP13 (Hsa)
- Mmp15: marker via orthology, IEA based on MMP15 (Hsa)
- Mmp2: marker via orthology, IEA based on MMP2 (Hsa)
- Mmp7: marker via orthology, IEA based on Mmp7 (Rno)
- Mrgbp: implicated via orthology, IEA based on MrgBP (Dme)
- Msh2: marker via orthology, IEA based on MSH2 (Hsa)
- Msmb: implicated, TAS (Msmb<tm1Xuan>) PMID:15674347
- Msr1: implicated via orthology, IEA based on MSR1 (Hsa)
- mt-Atp6: implicated via orthology, IEA based on ATP6 (Sce)
- Mtor: implicated via orthology, IEA based on MTOR (Hsa)
- Muc1 (mucin 1, transmembrane): marker via orthology, IEA based on MUC1 (Hsa)
- Mx1: implicated via orthology, IEA based on MX1 (Hsa)
- Mx2: implicated via orthology, IEA based on MX1 (Hsa)
- Mxi1: implicated via orthology, IEA based on MXI1 (Hsa)
- Myc: marker via orthology, IEA based on MYC (Hsa) | implicated via orthology, IEA based on MYC (Hsa)
- Mycbp2: marker via orthology, IEA based on MYCBP2 (Hsa)
- Myo6: marker via orthology, IEA based on MYO6 (Hsa)
- Nat1 (N-acetyl transferase 1): implicated via orthology, IEA based on NAT1 (Hsa), NAT2 (Hsa)
- Nat2: implicated via orthology, IEA based on NAT1 (Hsa), NAT2 (Hsa)
- Nat3: implicated via orthology, IEA based on NAT1 (Hsa), NAT2 (Hsa)
- Nbn: implicated via orthology, IEA based on NBN (Hsa)
- Ncoa1: marker via orthology, IEA based on NCOA1 (Hsa)
- Ncoa2: marker via orthology, IEA based on NCOA2 (Hsa)
- Ncoa3: marker via orthology, IEA based on NCOA3 (Hsa)
- Ncoa4: marker via orthology, IEA based on NCOA4 (Hsa)
- Nelfcd: marker via orthology, IEA based on NELFCD (Hsa)
- Nfkb1: implicated via orthology, IEA based on NFKB1 (Hsa)
- Nfkbia: implicated via orthology, IEA based on NFKBIA (Hsa) | marker via orthology, IEA based on NFKBIA (Hsa)
- Nkain2: marker via orthology, IEA based on NKAIN2 (Hsa)
- Nkx3-1: implicated, TAS (Nkx3-1<tm1Mms>) PMID:10215624; TAS (Nkx3-1<tm1Hha>) PMID:10906459
- Nos3: implicated via orthology, IEA based on NOS3 (Hsa)
- Nras (Nras proto-oncogene, GTPase): implicated via orthology, IEA based on Ras85D (Dme), let-60 (Cel) | marker via orthology, IEA based on NRAS (Hsa)
- Ogg1: implicated via orthology, IEA based on OGG1 (Hsa)
- P4ha3: implicated via orthology, IEA based on PH4αNE2 (Dme)
- Pax3: implicated via orthology, IEA based on prd (Dme)
- Pax7: implicated via orthology, IEA based on prd (Dme)
- Pbp2: implicated via orthology, IEA based on PEBP1 (Hsa)
- Pcdh1: implicated via orthology, IEA based on shg (Dme)
- Pcdh11x: implicated via orthology, IEA based on shg (Dme)
- Pcdh20: implicated via orthology, IEA based on shg (Dme)
- Pcdh7: implicated via orthology, IEA based on shg (Dme)
- Pcdh9: implicated via orthology, IEA based on shg (Dme)
- Pdgfrb: implicated via orthology, IEA based on Pdgfrb (Rno)
- Pdpk1: implicated via orthology, IEA based on PDPK1 (Hsa)
- Pebp1: implicated via orthology, IEA based on PEBP1 (Hsa)
- Phf8: marker via orthology, IEA based on PHF8 (Hsa)
- Phlpp1: marker via orthology, IEA based on PHLPP1 (Hsa)
- Pik3cb: implicated via orthology, IEA based on PIK3CB (Hsa) | marker via orthology, IEA based on PIK3CB (Hsa)
- Pik3r1: marker via orthology, IEA based on PIK3R1 (Hsa)
- Pik3r2: marker via orthology, IEA based on PIK3R2 (Hsa)
- Plau: marker via orthology, IEA based on PLAU (Hsa)
- Pmepa1: marker via orthology, IEA based on PMEPA1 (Hsa)
- Pms2: marker via orthology, IEA based on PMS2 (Hsa)
- Pnliprp1 (pancreatic lipase related protein 1): marker via orthology, IEA based on PNLIPRP1 (Hsa)
- Pole: implicated via orthology, IEA based on POL2 (Sce)
- Pon1: marker via orthology, IEA based on PON1 (Hsa)
- Ppp2ca: marker via orthology, IEA based on PPP2CA (Hsa)
- Prex1 (phosphatidylinositol-3,4,5-trisphosphate-dependent Rac exchange factor 1): marker via orthology, IEA based on PREX1 (Hsa)
- Prpf8: implicated via orthology, IEA based on PRP8 (Sce)
- Pten: implicated, TAS (Pten<tm1Hwu>) PMID:22350410; TAS (Pten<tm1Hwu>) PMID:21620777; TAS (Pten<tm1Hwu>) PMID:14522255; 2 more | implicated via orthology, IEA based on PTEN (Hsa)
- Ptgs2: implicated via orthology, IEA based on PTGS2 (Hsa)
- Ptk2: marker via orthology, IEA based on PTK2 (Hsa)
- Ptk2b (PTK2 protein tyrosine kinase 2 beta): marker via orthology, IEA based on PTK2B (Hsa)
- Raf1: marker via orthology, IEA based on RAF1 (Hsa)
- Rassf1: implicated via orthology, IEA based on RASSF1 (Hsa)
- Rb1: implicated via orthology, IEA based on RB1 (Hsa)
- Rbl1: implicated via orthology, IEA based on Rbf (Dme)
- Rbl2: implicated via orthology, IEA based on Rbf (Dme)
- Rnasel: implicated via orthology, IEA based on RNASEL (Hsa)
- Rtel1: implicated via orthology, IEA based on RTEL1 (Hsa)
- Setd5: marker via orthology, IEA based on SETD5 (Hsa)
- Setdb1: marker via orthology, IEA based on SETDB1 (Hsa)
- Sirt1: implicated via orthology, IEA based on SIR2 (Sce) | marker via orthology, IEA based on SIRT1 (Hsa)
- Skp2: marker via orthology, IEA based on SKP2 (Hsa)
- Slco1b2: marker via orthology, IEA based on SLCO1B3 (Hsa)
- Smad3: marker via orthology, IEA based on SMAD3 (Hsa)
- Smad9: marker via orthology, IEA based on SMAD9 (Hsa)
- Smarca2: marker via orthology, IEA based on SMARCA2 (Hsa)
- Smarca4: marker via orthology, IEA based on SMARCA4 (Hsa) | implicated via orthology, IEA based on SMARCA4 (Hsa)
- Snrpe: marker via orthology, IEA based on SNRPE (Hsa)
- Sos1: marker via orthology, IEA based on SOS1 (Hsa)
- Spink1: marker via orthology, IEA based on SPINK1 (Hsa)
- Src: implicated via orthology, IEA based on SRC (Hsa)
- Srd5a1: implicated via orthology, IEA based on SRD5A1 (Hsa), Srd5a1 (Rno) | marker via orthology, IEA based on Srd5a1 (Rno); IEA based on SRD5A1 (Hsa)
- Srd5a2: implicated via orthology, IEA based on SRD5A2 (Hsa) | marker via orthology, IEA based on SRD5A2 (Hsa)
- Srebf2: marker via orthology, IEA based on SREBF2 (Hsa) | implicated via orthology, IEA based on SREBF2 (Hsa)
- Stat3: implicated via orthology, IEA based on STAT3 (Hsa)
- Stat5a: marker via orthology, IEA based on STAT5A (Hsa)
- Stat6: marker via orthology, IEA based on STAT6 (Hsa)
- Sult1a1: implicated via orthology, IEA based on SULT1A1 (Hsa)
- Sult2a1: implicated via orthology, IEA based on SULT2A1 (Hsa)
- Sult2a2: implicated via orthology, IEA based on SULT2A1 (Hsa)
- Sult2a3: implicated via orthology, IEA based on SULT2A1 (Hsa)
- Sult2a4: implicated via orthology, IEA based on SULT2A1 (Hsa)
- Sult2a5: implicated via orthology, IEA based on SULT2A1 (Hsa)
- Sult2a6 (sulfotransferase family 2A, dehydroepiandrosterone (DHEA)-preferring, member 6): implicated via orthology, IEA based on SULT2A1 (Hsa)
- Sult2a7: implicated via orthology, IEA based on SULT2A1 (Hsa)
- Sult2a8: implicated via orthology, IEA based on SULT2A1 (Hsa)
- Tcf3: marker via orthology, IEA based on TCF3 (Hsa)
- Tcf7 (transcription factor 7, T cell specific): marker via orthology, IEA based on TCF7 (Hsa)
- Tcf7l2: implicated via orthology, IEA based on TCF7L2 (Hsa)
- Tert: marker via orthology, IEA based on TERT (Hsa)
- Tfdp1: implicated via orthology, IEA based on Dp (Dme)
- Tfdp2: implicated via orthology, IEA based on Dp (Dme)
- Tff1: marker via orthology, IEA based on TFF1 (Hsa)
- Tff2: marker via orthology, IEA based on TFF2 (Hsa)
- Tff3: marker via orthology, IEA based on TFF3 (Hsa)
- Tfrc: marker via orthology, IEA based on TFRC (Hsa)
- Tgfb1: marker via orthology, IEA based on TGFB1 (Hsa)
- Tgfbr2: implicated, TAS (Tgfbr2<tm1.2Hlm>) PMID:22904682
- Thbs1 (thrombospondin 1): marker via orthology, IEA based on Thbs1 (Rno)
- Thrb (thyroid hormone receptor beta): implicated via orthology, IEA based on THRB (Hsa)
- Timp2: marker via orthology, IEA based on TIMP2 (Hsa)
- Timp3: marker via orthology, IEA based on TIMP3 (Hsa)
- Tle5: marker via orthology, IEA based on TLE5 (Hsa)
- Tlr2: implicated via orthology, IEA based on TLR2 (Hsa)
- Tmeff2 (transmembrane protein with EGF-like and two follistatin-like domains 2): marker via orthology, IEA based on TMEFF2 (Hsa) | implicated via orthology, IEA based on TMEFF2 (Hsa)
- Tnf: implicated via orthology, IEA based on TNF (Hsa)
- Top2a: marker via orthology, IEA based on TOP2A (Hsa)
- Trp53: implicated via orthology, IEA based on TP53 (Hsa)
- Trp73: marker via orthology, IEA based on TP73 (Hsa)
- Tsg101: implicated via orthology, IEA based on TSG101 (Hsa)
- Tubb1 (tubulin, beta 1 class VI): implicated via orthology, IEA based on TUB2 (Sce)
- Tubb2a: implicated via orthology, IEA based on TUB2 (Sce)
- Tubb2b: implicated via orthology, IEA based on TUB2 (Sce)
- Tubb3: implicated via orthology, IEA based on TUB2 (Sce)
- Tubb4a: implicated via orthology, IEA based on TUB2 (Sce)
- Tubb4b: implicated via orthology, IEA based on TUB2 (Sce)
- Tubb5: implicated via orthology, IEA based on TUB2 (Sce)
- Tubb6: implicated via orthology, IEA based on TUB2 (Sce)
- Tusc3: implicated via orthology, IEA based on Ostγ (Dme)
- Vdac1: implicated via orthology, IEA based on VDAC1 (Hsa)
- Vdr: implicated via orthology, IEA based on VDR (Hsa)
- Vegfa (vascular endothelial growth factor A): implicated via orthology, IEA based on VEGFA (Hsa)
- Wfdc1: marker via orthology, IEA based on WFDC1 (Hsa)
- Wif1: marker via orthology, IEA based on WIF1 (Hsa)
- Wnt2: marker via orthology, IEA based on WNT2 (Hsa)
- Xiap: implicated via orthology, IEA based on XIAP (Hsa) | marker via orthology, IEA based on XIAP (Hsa)
- Xrcc1 (X-ray repair complementing 1): implicated via orthology, IEA based on XRCC1 (Hsa)
- Zfhx3: implicated via orthology, IEA based on ZFHX3 (Hsa)

Further genes annotated to more specific terms (74):
- Carm1 (coactivator-associated arginine methyltransferase 1)
- Cdkn1b (cyclin dependent kinase inhibitor 1B)
- Cyp19a1 (cytochrome P450, family 19, subfamily a, polypeptide 1)
- Igf1 (insulin-like growth factor 1)
- Timp4 (tissue inhibitor of metalloproteinase 4)
- Spp1 (secreted phosphoprotein 1)
- St14 (suppression of tumorigenicity 14 (colon carcinoma))
- Met (met proto-oncogene, receptor tyrosine kinase)
- Prss8 (serine protease 8 (prostasin))
- Hdac1 (histone deacetylase 1)
- Hdac3 (histone deacetylase 3)
- Rxra (retinoid X receptor alpha)
- Bad (BCL2-associated agonist of cell death)
- Bcl2l1 (BCL2-like 1)
- Nme1 (NME/NM23 nucleoside diphosphate kinase 1)
- Atm (ataxia telangiectasia mutated)
- Fgf6 (fibroblast growth factor 6)
- Prkcq (protein kinase C, theta)
- Trp63 (transformation related protein 63)
- Smad4 (SMAD family member 4)
- Adipor1 (adiponectin receptor 1)
- Mapk1 (mitogen-activated protein kinase 1)
- Spint1 (serine protease inhibitor, Kunitz type 1)
- Map2k7 (mitogen-activated protein kinase kinase 7)
- Lrp1 (low density lipoprotein receptor-related protein 1)
- Hmbs (hydroxymethylbilane synthase)
- Apex1 (apurinic/apyrimidinic endonuclease 1)
- Pdgfd (platelet-derived growth factor, D polypeptide)
- Insr (insulin receptor)
- Rela (Rela proto-oncogene, NFKB subunit)
- Flt1 (FMS-like tyrosine kinase 1)
- Kdr (kinase insert domain protein receptor)
- Csf1r (colony stimulating factor 1 receptor)
- Pdgfra (platelet derived growth factor receptor, alpha polypeptide)
- Pdgfa (platelet derived growth factor, alpha)
- Crkl (Crk like proto-oncogene, adaptor protein)
- Map2k6 (mitogen-activated protein kinase kinase 6)
- Amacr (alpha-methylacyl-CoA racemase)
- Jun (Jun proto-oncogene, AP-1 transcription factor subunit)
- Braf (B-Raf proto-oncogene, serine/threonine kinase)
- Bmp4 (bone morphogenetic protein 4)
- Aurka (aurora kinase A)
- Chi3l1 (chitinase 3 like 1)
- Stat1 (signal transducer and activator of transcription 1)
- Adipoq (adiponectin, C1Q and collagen domain containing)
- Plk1 (polo like kinase 1)
- Prkca (protein kinase C, alpha)
- Fgf2 (fibroblast growth factor 2)
- Map2k4 (mitogen-activated protein kinase kinase 4)
- Cga (glycoprotein hormones, alpha subunit)
- Phb1 (prohibitin 1)
- Bin1 (bridging integrator 1)
- Ghrh (growth hormone releasing hormone)
- Cd9 (CD9 antigen)
- Clu (clusterin)
- Btg2 (BTG anti-proliferation factor 2)
- Fzd4 (frizzled class receptor 4)
- Angpt1 (angiopoietin 1)
- Bcl2l14 (BCL2 like 14)
- Nuf2 (NUF2, NDC80 kinetochore complex component)
- Sars1 (seryl-tRNA synthetase 1)
- Casp6 (caspase 6)
- Aurkb (aurora kinase B)
- Pam (peptidylglycine alpha-amidating monooxygenase)
- Hdac2 (histone deacetylase 2)
- Creb3l4 (cAMP responsive element binding protein 3-like 4)
- Slc30a4 (solute carrier family 30 (zinc transporter), member 4)
- Map2k1 (mitogen-activated protein kinase kinase 1)
- Mki67 (antigen identified by monoclonal antibody Ki 67)
- Tmbim6 (transmembrane BAX inhibitor motif containing 6)
- Atf4 (activating transcription factor 4)
- Mgp (matrix Gla protein)
- Areg (amphiregulin)
- Fgf8 (fibroblast growth factor 8)

Identifier: DOID:10283
Synonyms: cancer of prostate; cancer of the prostate; malignant tumor of prostate; malignant tumor of the prostate; prostate cancers; prostatic cancer
Parent terms: is a male reproductive organ cancer; is a Prostatic Neoplasms
Child terms with annotated genes: prostate carcinoma (119)
